microRNA set: regulation of growth
Species: Mus musculus
Database: miEAA, miRPathDB GO Biological process mature

microRNAs (2):
- mmu-miR-27a-5p
- mmu-miR-369-5p
